Organism: Rattus norvegicus
Source: MSigDB C2, Enrichment Map gene sets
Note: members projected from human orthologs

Genes (26):
- Dnm1 (dynamin 1)
- Akt1 (AKT serine/threonine kinase 1)
- Arrb2 (arrestin, beta 2)
- Plcb2 (phospholipase C, beta 2)
- Hck (HCK proto-oncogene, Src family tyrosine kinase)
- Prkce (protein kinase C, epsilon)
- Fgr (FGR proto-oncogene, Src family tyrosine kinase)
- Pld1 (phospholipase D1)
- Rab5a (RAB5A, member RAS oncogene family)
- Pik3cg (phosphatidylinositol-4,5-bisphosphate 3-kinase, catalytic subunit gamma)
- Gnai2 (G protein subunit alpha i2)
- Prkca (protein kinase C, alpha)
- Prkcg (protein kinase C, gamma)
- Grk2 (G protein-coupled receptor kinase 2)
- Gnb1 (G protein subunit beta 1)
- Arrb1 (arrestin, beta 1)
- Pdpk1 (3-phosphoinositide dependent protein kinase-1)
- Cbl (Cbl proto-oncogene)
- Gna14 (G protein subunit alpha 14)
- Prkcb (protein kinase C, beta)
- Plcb3 (phospholipase C beta 3)
- Pik3r6 (phosphoinositide-3-kinase, regulatory subunit 6)
- Cxcr1 (C-X-C motif chemokine receptor 1)
- Plcb1 (phospholipase C beta 1)
- Lyn (LYN proto-oncogene, Src family tyrosine kinase)
- Gna15 (G protein subunit alpha 15)

Pathway: PID_IL8_CXCR1_PATHWAY
